# posterior crista

Organism: Danio rerio
Source: ZFIN single-gene phenotypes, by affected structure or process
Aspect: zebrafish anatomy

Patch of thickened, pseudostratified epithelium that is associated with the posterior semicircular canal. It consists of regular arrays of sensory hair cells interspersed with supporting cells. The posterior crista has its own characteristic shape and polarity pattern. (See Anatomical Atlas entry for sensory patches of the ear by T. Whitfield.)

Genes whose perturbation gives this phenotype (21):
- smpx (small muscle protein X-linked): (hair cell non-functional) AB + MO2-smpx ZDB-PUB-210703-18; (hair cell non-functional) AB + MO1-smpx ZDB-PUB-210703-18
- pi4kb (phosphatidylinositol 4-kinase, catalytic, beta): (cilium decreased amount) pi4kb<zf3540/zf3540>; s356tTg ZDB-PUB-201229-18; (cilium decreased amount) pi4kb<zf3541/zf3541>; s356tTg ZDB-PUB-201229-18
- rbm24a (RNA binding motif protein 24a): (kinocilium decreased amount) rbm24a<sdu28/sdu28>; s356tTg ZDB-PUB-201011-7
- camk2g1 (calcium/calmodulin dependent protein kinase II gamma 1): (kinocilium deformed) WT + MO1-camk2g1 ZDB-PUB-130709-33; (kinocilium decreased amount) WT + MO1-camk2g1 ZDB-PUB-130709-33
- ext2 (exostosin glycosyltransferase 2): (decreased amount) ext2<tw25e/tw25e> ZDB-PUB-220914-11
- sox10 (SRY-box transcription factor 10): (physical object quality) as11Tg + MO1-sox10 ZDB-PUB-140513-79; (hair cell increased amount) sox10<t3/t3> ZDB-PUB-090112-20
- ndrg2 (NDRG family member 2): (auditory receptor cell decreased amount) s356tTg + MO1-ndrg2 (AB) ZDB-PUB-230628-61; (kinocilium decreased length) s356tTg + CRISPR1-ndrg2 ZDB-PUB-230628-61; (auditory receptor cell decreased amount) s356tTg + CRISPR1-ndrg2 ZDB-PUB-230628-61; 1 more
- mir15a-1 (microRNA 15a-1): (aplastic) WT + MO1-mir15a-1 ZDB-PUB-090511-8
- cldn3c (claudin 3c): (hair cell decreased amount) s356tTg + MO4-cldn3c (AB) ZDB-PUB-210529-6; (cilium decreased length) s356tTg + MO4-cldn3c (AB) ZDB-PUB-210529-6; (hair cell decreased amount) cldn3c<zf3542/zf3542>; s356tTg (AB) ZDB-PUB-210529-6; 1 more
- mib1 (MIB E3 ubiquitin protein ligase 1): (absent) mib1<ta52b/ta52b> ZDB-PUB-990105-2
- atp2b1a (ATPase plasma membrane Ca2+ transporting 1a): (hair cell decreased amount) WT + MO1-atp2b1a ZDB-PUB-090217-47
- glulb (glutamate-ammonia ligase (glutamine synthase) b): (hair cell decreased amount) s356tTg + MO2-glulb (AB) ZDB-PUB-241114-2; (hair cell decreased distribution) s356tTg + MO2-glulb (AB) ZDB-PUB-241114-2; (hair cell decreased distribution) s356tTg + CRISPR1-glulb (AB) ZDB-PUB-241114-2; 1 more
- lmx1bb (LIM homeobox transcription factor 1, beta b): (increased size) lmx1bb<jj410/jj410> (AB) ZDB-PUB-070629-12; (disorganized) lmx1bb<jj410/jj410> (AB) ZDB-PUB-070629-12
- loxhd1b (lipoxygenase homology PLAT domains 1b): (auditory receptor cell decreased amount) AB + MO1-loxhd1b ZDB-PUB-221213-12
- dla (deltaA): (has extra parts of type hair cell) dla<dx2/dx2> ZDB-PUB-000201-15
- mko: (hair cell absent) mko<jj108/jj108> (AB) ZDB-PUB-070629-12
- ift74 (intraflagellar transport 74): (cilium decreased distribution) ift74<ouc2031/ouc2031> ZDB-PUB-210911-10; (cilium decreased length) ift74<ouc2031/ouc2031> ZDB-PUB-210911-10
- hdac6 (histone deacetylase 6): (kinocilium decreased distribution) hdac6<sh400/sh400> ZDB-PUB-210717-5; (kinocilium decreased amount) hdac6<sh400/sh400> ZDB-PUB-210717-5
- kif3a (kinesin family member 3A): (cilium decreased amount) kif3a<sa1617/sa1617> ZDB-PUB-160519-37; (cilium decreased length) kif3a<sa1617/sa1617> ZDB-PUB-160519-37
- eya1 (EYA transcriptional coactivator and phosphatase 1): (absent) eya1<to15b/to15b> ZDB-PUB-970210-20; (absent) eya1<tp85b/tp85b> ZDB-PUB-970210-20
- jag1b (jagged canonical Notch ligand 1b): (hair cell absent) jag1b<jj59/jj59> (AB) ZDB-PUB-070629-12

Identifier: ZFA:0000566
Synonyms: caudal crista; pc; posterior crista ampullaris; posterior cristae; posterior semicircular canal sensory patch; posterior semicircular canal sensory patches
Parent terms: is a anatomical entity; is a otic epithelium; part of posterior semicircular canal
